Transcription factor: ZNF687 (zinc finger protein 687)
Species: Homo sapiens
Database: ChEA3 tissue library, lung
Content: genes co-expressed with the factor in samples of this tissue

Co-expressed genes (300):
TARS2, ENSA, SLC39A1, BP-2171C21.6, PIP5K1A, VPS72, PI4KB, CTTN, DENND4B, ILF2, SRP54, SETDB1, MRPL9, CGN, ALK, LRP5, PSMB4, BAZ1A, PSMD4, CERS2, TDRKH, BMF, KRT78, PCDHB17P, JTB,
SNX6, SEMA3F, CRTC2, BP-2171C21.5, FOXA1, PRKD1, PRORP, EDC3, EPN3, BRMS1L, PLXNB2, CYP1A1, IRF2BPL, PPFIA1, HES1, SF3B4, RP11-496I2.7, LYSMD1, S100A16, SNX27, GATAD2B, GOLPH3L, HOXC10, MFSD6L, EEF1A2,
CUEDC1, CANT1, S100A13, TELO2, SOWAHB, TUFT1, HECTD1, TNRC18, TRAF4, PSMA6, TPCN2, CCND1, GNAT1, GDF15, RNF31, LFNG, CACNA1H, SDC1, NOP9, ARNT, PCDHB3, SPRR2F, CDX2, MUC2, KISS1R,
INTS3, SAPCD2, BCR, CDC42SE1, PAQR4, OAT, FADD, S100A14, PAK6, RAB40C, RFX5, BCL9, ZSWIM5, RPS27, RPRM, CDC42BPG, CDH24, MCIDAS, PCNX3, TBC1D3, THEM4, GSC, LRP10, TNFAIP2, PCDH20,
LTBP3, RHBDL1, MBIP, NTHL1, RPRD2, CALY, BUB1B-PAK6, SGPP2, NRARP, RAB19, FAM177A1, RAI1, TRAF7, ECI1, EAPP, SPINT1, TRMT2A, MIDN, NKX1-2, BBC3, LRRC45, UBALD2, AKAP1, PAX9, INTS1,
RALGAPA1, DUS1L, NKX2-8, SACK1H, PRMT2IP, PCDHA11, APH1A, SHB, PGLYRP4, BPIFA2, RCC2, SCNM1, ARHGAP5, DTD2, IPO4, MARK2, ARHGEF16, NPW, ILDR1, ARHGEF19, POGZ, VARS1, SOX21, B3GNT3, FGF19,
AC018641.7, CBY2, PKMYT1, MTA1, PRMT5, CDC45, TTC9, TK1, NKX2-3, SNRNP200, SNAPIN, PTPRH, MROH6, CBX8, DLX4, WDR90, PCDHGB1, SCRIB, TTLL12, TET3, CAPN15, NCOR2, VPS45, ZNF512B, ALYREF,
RNF44, SMAD3, RBBP8NL, SHISA8, AC012501.3, RABL6, FOXG1, DROSHA, MCM5, ZNF205, PCDHA12, FBRSL1, FOXK2, PICK1, RAVER1, FAAP100, FUT3, CH507-9B2.1, SF3A2, SEMA4B, IVL, HCFC1, PATZ1, NUTM2F, HIRA,
SLC16A3, PPIL2, ISCA1P4, GRIN1, SLC38A10, NUP210, PRPF6, KCNQ5, H1-0, UBE2O, POLD1, LINGO4, TPBG, BSPRY, TRAPPC6B, PCDHB2, LAMA5, RP11-757F18.3, MUC20P1, MRPL38, TLE3, ANAPC2, EFNA2, LSM14B, YTHDF1,
CHRNA9, HOXC11, ARID1A, TMEM250, UBALD1, MOGS, PPP2R3C, BCL9L, BUB1B, AGRN, HS6ST2, CEP131, PNMA6B, HES5, TBL3, SMARCD2, PTBP1, MMP15, RHOT2, ABCA12, TFAP2A, PRRC2A, MYH9, MAML1, RECQL4,
SPRED2, QSOX2, TJP3, ATP7B, FBXO41, SUPT16H, MEIS3P1, FBXL19, LHX5, H2AX, SREBF1, CHERP, PCDHGA8, HNRNPA0, NSUN2, GAPDHP22, HGS, STRN3, IER5L, MMP17, OTUB2, ZBTB7B, SBF1, DIAPH1, ANO8,
ADM2, OXCT1, NANOGP7, ETV4, RRM2, RP13-254B10.1, RP13-766D20.1, SPTBN2, NELFB, HNRNPUL2-BSCL2, HNRNPAB, SCNN1A, LRRIQ4, TMPRSS13, C2CD4D, ESRRA, NKX2-1, ATP2A3, PCDHB7, MEN1, CHAF1A, AC011513.3, MTNR1A, PCDHB8, APEH
